# ZFHX2 (zinc finger homeobox 2)

Organism: Homo sapiens
Source: ChEA3 tissue library, lung
Content: genes co-expressed with the factor in samples of this tissue

Co-expressed genes (300):
CCDC40, SYNGAP1, CFAP46, DNAH10, WDR90, DNAAF1, DLEC1, FAM227A, CFAP65, FRMPD2, CROCC2, CROCC, KATNIP, DNAH6, HYDIN, DNAH7, VWA3A, DNAH3, EP400, DZIP1L, CFAP157, ARHGAP39, CFAP70, LRRC71, DRC3,
SPEF2, TP73, DNAH1, DNAH2, MORN1, CCDC57, FHAD1, ADGB, RABL2A, NWD1, DNAH9, IFT54, CCDC187, NEK5, CFAP43, ATP7B, C2CD3, DNAH12, NEK10, RAB36, MAPK15, CDHR3, CFAP100, CEP126, EFHC1,
NPHP4, IFT172, CCDC74B, CFAP91, ODAD3, NCOA6, DNAI1, GAS2L2, SPAG17, HCN4, PTPRT, TOGARAM2, MDH1B, ODAD1, CCDC78, ZBBX, SHANK2, CFAP61, KNDC1, CFAP57, VWA3B, GOLGA2P5, DNAI2, TSNAXIP1, CCDC17,
TEKT2, ERICH3, RP1, IFT27, MYEF2, TTC21A, KATNAL2, LRGUK, C6orf118, DOC2A, CR392000.1, TMEM232, STK36, ANKMY1, RFX3, C11orf16, DCDC1, MARCHF10, BSN, STK33, IFT140, ARID1A, BAHCC1, GOLGA6L9, C21orf58,
MICAL3, BBS5, TTLL9, TMEM67, DPY19L2P2, CFAP73, CCDC33, DPY19L2P1, SRCIN1, TMEM231, CFAP44, CFAP47, SPAG8, MAP3K19, PLEKHS1, LRRC23, ZNF273, IFT122, KIF19, FYB2, TCTN1, WDR93, CFAP54, RSPH1, FOXJ1,
LRRC27, FTO, AK7, RIBC1, KIAA1549, PLEKHH1, ODAD4, TRAPPC12, UBN2, LRRC46, USP43, LRRIQ1, DRC1, DMD, SAXO2, TTC34, CFAP58, AKAP6, COL28A1, ODAD2, ARMC2, RSPH10B, FANK1, DNAJC10, GIPR,
DNAH5, CFAP263, CFAP99, GPR162, WDR49, SARM1, ASTN2, CFAP52, SCN8A, PKD1, CCDC30, EFCAB6, MUC4, ODF2L, CCDC74A, CFAP119, CAPS, MAP6, GTF2IP20, ATP9B, RASEF, NEDD4, POGZ, PLEKHG7, ERC1,
ZNF473, TPCN2, PRDM15, SPEF1, MED25, MAPRE3, CCDC180, FRK, CAPS2, NSUN7, BCO2, CARS1, DCDC2B, WDPCP, CCDC162P, INTU, KIAA1328, FAM241A, FSIP2, KPNA5, MAPKAPK5, DRC4, HYDIN2, RALGPS1, BCL7A,
SULT1B1, MIPOL1, ZNF609, TRRAP, TBC1D8B, KCNH3, EFCAB12, LRRC56, ECT2L, SLC60A2, CDHR4, SERPINI2, TMEM212, LARGE1, HECTD4, MAT1A, DOCK7, ADAMTSL3, CFAP69, BRF1, SZT2, TYRO3, NOPCHAP1, ACOT11, SCD5,
NRXN3, CCDC191, CLBA1, ORC4, C2orf81, KIAA1958, CCDC146, TCP11X2, PLXNB1, RBM28, NUTM2HP, NPIPA1, SRCAP, RPGRIP1L, MRNIP, CLEC16A, CCDC125, TMEM45A, WNK2, CIMIP2B, NUP214, C15orf40, GTF2IP13, UGGT2, RP11-409C19.2,
KMT2D, MYORG, SLC4A8, TSPAN19, SPATA18, PCSK4, PACRGL, ATXN2, CCDC181, BLOC1S6, SLC25A29, IFT81, WDR38, TTLL10, KIAA2012, SPTBN4, ATN1, RP11-192H23.4, FAM228B, TEX9, BEST4, WDR19, SPDYE16, LDLRAD1, MUC2,
MORC4, PRR29, C1QTNF8, L2HGDH, CNOT3, MST1, RPAP2, UGT8, MROH9, TTLL6, CCDC81, RP11-467J12.4, ELOA3P, RNF183, FUT9, SPATA6L, SANBR, WSCD1, NFX1, METTL21A, ITSN1, NEK11, FAM47E, USP2, CYSLTR1
